Organism: Homo sapiens
Source: Gene Ontology annotations
Aspect: biological process
Evidence codes: IMP mutant phenotype

Genes annotated directly (1):
- DCAF1 (DDB1 and CUL4 associated factor 1): involved in, IMP PMID:20644714

GO term: cell competition in a multicellular organism
Competitive interactions within multicellular organisms between cell populations that differ in growth rates, leading to the elimination of the slowest-growing cells.
Identifier: GO:0035212
Parent terms: is a cellular process; is a regulation of growth; part of multicellular organism development
